# thoracic vertebral cartilage condensation

Organism: Mus musculus
Source: Alliance of Genome Resources curated wild-type expression
Aspect: anatomical structure

Genes expressed here (29):
- Ccn2 (cellular communication network factor 2): (TS20, RNA in situ) PMID:15305294
- Cdkn1c (cyclin dependent kinase inhibitor 1C): (TS21, knock-in reporter) PMID:28196404
- Col2a1 (collagen, type II, alpha 1): (TS21, RNA in situ) PMID:18691704; (TS22, RNA in situ) PMID:10572046; 3 more
- Dlx5 (distal-less homeobox 5): (TS20, RNA in situ) PMID:8702182
- En1 (engrailed 1): (TS20, RNA in situ) PMID:2907320; (TS20, RNA in situ) PMID:2908202
- Fgfr2 (fibroblast growth factor receptor 2): (TS22, RNA in situ) PMID:12135917
- Foxc1 (forkhead box C1): (TS20, RNA in situ) PMID:9545561
- Foxc2 (forkhead box C2): (TS20, RNA in situ) PMID:9545561
- Fxn (frataxin): (TS22, RNA in situ) PMID:9331900
- Gata6 (GATA binding protein 6): (TS20, RNA in situ) PMID:18191120
- Hgf (hepatocyte growth factor): (TS21, RNA in situ) PMID:8631159
- Hoxa4 (homeobox A4): (TS20, RNA in situ) PMID:2576648
- Hoxa6 (homeobox A6): (TS20, RNA in situ) PMID:2889208
- Hoxa7 (homeobox A7): (TS20, RNA in situ) PMID:1358593; (TS20, RNA in situ) PMID:7585967
- Hoxa9 (homeobox A9): (TS20, RNA in situ) PMID:7667266
- Hoxc5 (homeobox C5): (TS20, RNA in situ) PMID:7585967
- Hoxc6 (homeobox C6): (TS20, RNA in situ) PMID:7585967; (TS20, RNA in situ) PMID:2458223
- Hoxc8 (homeobox C8): (TS20, RNA in situ) PMID:7585967; (TS21, RNA in situ) PMID:10194868
- Hoxd4 (homeobox D4): (TS20, RNA in situ) PMID:2576400
- Lgr5 (leucine rich repeat containing G protein coupled receptor 5): (TS20, RNA in situ) PMID:18191120
- Mab21l2 (mab-21-like 2): (TS21, RNA in situ) PMID:10495284
- Pax1 (paired box 1): (TS20, RNA in situ) PMID:2453291
- Postn (periostin, osteoblast specific factor): (TS21, immunohistochemistry) PMID:18040074
- Rarg (retinoic acid receptor, gamma): (TS20, RNA in situ) PMID:2161730; (TS22, RNA in situ) PMID:2161730
- Sox9 (SRY (sex determining region Y)-box 9): (TS21, RNA in situ) PMID:18691704; (TS20, RNA in situ) PMID:11702786
- Stc1 (stanniocalcin 1): (TS22, immunohistochemistry) PMID:10810309; (TS21, immunohistochemistry) PMID:11691643
- Tcf7 (transcription factor 7, T cell specific): (TS22, RNA in situ) PMID:8223271; (TS21, RNA in situ) PMID:8223271
- Twsg1 (twisted gastrulation BMP signaling modulator 1): (TS21, immunohistochemistry) PMID:16905550
- Uncx (UNC homeobox): (TS20, RNA in situ) PMID:18191120

Further genes annotated to more specific terms (12):
- Hoxa5 (homeobox A5)
- Hoxd8 (homeobox D8)
- Hoxa10 (homeobox A10)
- Hoxb4 (homeobox B4)
- Hoxb5 (homeobox B5)
- Hoxa3 (homeobox A3)
- Hoxb6 (homeobox B6)
- Hoxc9 (homeobox C9)
- Bmper (BMP-binding endothelial regulator)
- Chrd (chordin)
- Hoxb8 (homeobox B8)
- Hoxb3 (homeobox B3)

Identifier: EMAPA:17679
Parent terms: is a vertebral cartilage condensation; part of axial skeleton thoracic region
Child terms with annotated genes: T1 vertebral cartilage condensation (12); T2 vertebral cartilage condensation (13); T3 vertebral cartilage condensation (14); T4 vertebral cartilage condensation (14); T5 vertebral cartilage condensation (13); T6 vertebral cartilage condensation (14); T7 vertebral cartilage condensation (13); T8 vertebral cartilage condensation (12); T9 vertebral cartilage condensation (12); T10 vertebral cartilage condensation (13); T11 vertebral cartilage condensation (13); T12 vertebral cartilage condensation (6); T13 vertebral cartilage condensation (7)
